Structure: Cppppa
Species: Caenorhabditis elegans
Database: Alliance of Genome Resources curated wild-type expression
Description: embryonic cell
Identifier: WBbt:0006263
Parent terms: is a embryonic cell

Genes expressed here (1):
- pal-1 (Homeobox protein pal-1): (Nematoda Life Stage, immunohistochemistry) PMID:11133155
